# ILF3-DT

Organism: Homo sapiens
Source: Enrichr library lncHUB lncRNA Co-Expression
Set type: genes whose expression correlates most with the named gene across public RNA-seq samples
Resource: https://amp.pharm.mssm.edu/lnchub/

Genes (100):
- ARIH2OS (ARIH2 opposite strand lncRNA)
- ARL3 (ARF like GTPase 3)
- BEX2 (brain expressed X-linked 2)
- BEX3 (brain expressed X-linked 3)
- BEX4 (brain expressed X-linked 4)
- BRD3OS (BRD3 opposite strand)
- C11orf68 (chromosome 11 open reading frame 68)
- C11orf71 (chromosome 11 open reading frame 71)
- C19orf25 (chromosome 19 open reading frame 25)
- C3orf18 (chromosome 3 open reading frame 18)
- C9orf78 (chromosome 9 open reading frame 78)
- CD2BP2 (CD2 cytoplasmic tail binding protein 2)
- CDKL3 (cyclin dependent kinase like 3)
- CFAP410 (cilia and flagella associated protein 410)
- CIRBP (cold inducible RNA binding protein)
- CNBD2 (cyclic nucleotide binding domain containing 2)
- COA5 (cytochrome c oxidase assembly factor 5)
- CRTC1 (CREB regulated transcription coactivator 1)
- CUEDC2 (CUE domain containing 2)
- CYB5D2 (cytochrome b5 domain containing 2)
- DCAKD (dephospho-CoA kinase domain containing)
- DHPS (deoxyhypusine synthase)
- DNAJB2 (DnaJ heat shock protein family (Hsp40) member B2)
- DYNLL2 (dynein light chain LC8-type 2)
- ECSIT (ECSIT signaling integrator)
- EID1 (EP300 interacting inhibitor of differentiation 1)
- EID2B (EP300 interacting inhibitor of differentiation 2B)
- ELAC1 (elaC ribonuclease Z 1)
- ENDOV (endonuclease V)
- FAM218A (family with sequence similarity 218 member A)
- FAM229B (family with sequence similarity 229 member B)
- FBXL9P (F-box and leucine rich repeat protein 9, pseudogene)
- FBXO44 (F-box protein 44)
- FDX2 (ferredoxin 2)
- FKBP8 (FKBP prolyl isomerase 8)
- FMC1 (formation of mitochondrial complex V assembly factor 1)
- GABARAP (GABA type A receptor-associated protein)
- GABARAPL2 (GABA type A receptor associated protein like 2)
- GKAP1 (G kinase anchoring protein 1)
- GNL1 (G protein nucleolar 1)
- HIRIP3 (HIRA interacting protein 3)
- HSD11B1L (hydroxysteroid 11-beta dehydrogenase 1 like)
- ING4 (inhibitor of growth family member 4)
- KAT5 (lysine acetyltransferase 5)
- KAT8 (lysine acetyltransferase 8)
- LYRM9 (LYR motif containing 9)
- MDP1 (magnesium dependent phosphatase 1)
- MORN4 (MORN repeat containing 4)
- NICN1 (nicolin 1, tubulin polyglutamylase complex subunit)
- PCED1A (PC-esterase domain containing 1A)
- PEBP1 (phosphatidylethanolamine binding protein 1)
- PEX39 (peroxisomal biogenesis factor 39)
- PHF1 (PHD finger protein 1)
- PIN1 (peptidylprolyl cis/trans isomerase, NIMA-interacting 1)
- RAB11B (RAB11B, member RAS oncogene family)
- RIC3 (RIC3 acetylcholine receptor chaperone)
- RING1 (ring finger protein 1)
- RNASEH2C (ribonuclease H2 subunit C)
- RRAGB (Ras related GTP binding B)
- SAFB2 (scaffold attachment factor B2)
- SDR39U1 (short chain dehydrogenase/reductase family 39U member 1)
- SH2B1 (SH2B adaptor protein 1)
- SLC2A11 (solute carrier family 2 member 11)
- SMDT1 (single-pass membrane protein with aspartate rich tail 1)
- SMIM11 (small integral membrane protein 11)
- SMIM11B
- SNRPN (small nuclear ribonucleoprotein polypeptide N)
- SNURF (SNRPN upstream open reading frame)
- SPAG7 (sperm associated antigen 7)
- TADA3 (transcriptional adaptor 3)
- TCEA2 (transcription elongation factor A2)
- TCEAL3 (transcription elongation factor A like 3)
- TIGD7 (tigger transposable element derived 7)
- TLE5 (TLE family member 5, transcriptional modulator)
- TMED1 (transmembrane p24 trafficking protein 1)
- TMEM129 (transmembrane protein 129, E3 ubiquitin ligase)
- TMEM42 (transmembrane protein 42)
- TMEM8B (transmembrane protein 8B)
- UBXN1 (UBX domain protein 1)
- UBXN6 (UBX domain protein 6)
- UCK1 (uridine-cytidine kinase 1)
- USP11 (ubiquitin specific peptidase 11)
- USP20 (ubiquitin specific peptidase 20)
- WBP1 (WW domain binding protein 1)
- WDR83 (WD repeat domain 83)
- WDR83OS (WD repeat domain 83 opposite strand)
- XPA (XPA, DNA damage recognition and repair factor)
- YJU2 (YJU2 splicing factor homolog)
- ZBED11 (zinc finger BED-type containing 11)
- ZBED8 (zinc finger BED-type containing 8)
- ZCWPW1 (zinc finger CW-type and PWWP domain containing 1)
- ZER1 (zyg-11 related cell cycle regulator)
- ZNF135 (zinc finger protein 135)
- ZNF177 (zinc finger protein 177)
- ZNF32 (zinc finger protein 32)
- ZNF540 (zinc finger protein 540)
- ZNF582 (zinc finger protein 582)
- ZNF599 (zinc finger protein 599)
- ZNF821 (zinc finger protein 821)
- ZSCAN18 (zinc finger and SCAN domain containing 18)
